Organism: Homo sapiens
Source: Enrichr library PFOCR Pathways 2023
Set type: genes read from a pathway figure of a published paper
Resource: https://pfocr.wikipathways.org/

Genes (17):
TRADD, CASP6, ENDOG, CASP9, CASP3, NR1I3, ATM, IL3, MYD88, TRAF2, CA1, CASP8, FADD, CASP12, BAD, FAS, BID

Set: PMC6305653 F2
Study: PMC6305653
